Organism: Homo sapiens
Source: TransmiR v3, ChIP-seq

Level 1: binding at a predicted promoter (29):
- hsa-mir-9898
- hsa-mir-1302-3
- hsa-mir-8078
- hsa-mir-1302-10
- hsa-mir-3143
- hsa-mir-3912
- hsa-mir-3648-2
- hsa-mir-6724-3
- hsa-mir-3180-1
- hsa-mir-2467
- hsa-mir-3180-3
- hsa-mir-10401
- hsa-mir-663a
- hsa-mir-6724-2
- hsa-mir-3648-1
- hsa-mir-612
- hsa-mir-4440
- hsa-mir-5188
- hsa-mir-5087
- hsa-mir-12122
- hsa-mir-4503
- hsa-mir-1302-2
- hsa-mir-6724-1
- hsa-mir-4441
- hsa-mir-6859-2
- hsa-mir-3128
- hsa-mir-6505
- hsa-mir-1302-9
- hsa-mir-10396a

Level 2: binding at a promoter supported by high-throughput data (52):
hsa-mir-4707 hsa-mir-581 hsa-mir-5001 hsa-mir-586 hsa-mir-554 hsa-mir-4512 hsa-mir-6770-3 hsa-mir-7-1 hsa-mir-4485 hsa-mir-18a hsa-mir-6781 hsa-mir-1292 hsa-mir-6766 hsa-mir-6835 hsa-mir-19b-1 hsa-mir-7111 hsa-mir-3181 hsa-mir-1236 hsa-mir-3614 hsa-mir-17 hsa-mir-4779 hsa-mir-3179-1 hsa-mir-5047 hsa-mir-6862-2 hsa-mir-558
hsa-mir-636 hsa-mir-6515 hsa-mir-30e hsa-mir-6514 hsa-mir-3651 hsa-mir-6511a-1 hsa-mir-1302-11 hsa-mir-1304 hsa-mir-30c-1 hsa-mir-19a hsa-mir-4459 hsa-mir-5089 hsa-mir-6512 hsa-mir-3064 hsa-mir-6859-3 hsa-mir-4751 hsa-mir-6516 hsa-mir-92a-1 hsa-mir-6770-1 hsa-mir-3179-4 hsa-mir-20a hsa-mir-6728 hsa-mir-4639 hsa-mir-484 hsa-mir-6506
hsa-mir-6866 hsa-mir-6859-1

Transcription factor: RBM39 (RNA binding motif protein 39)
